Set: ZNF841 human tf ARCHS4 coexpression
Species: Homo sapiens
Database: Enrichr library ARCHS4 TFs Coexp
Set type: genes whose expression correlates most with the named gene across public RNA-seq samples
Resource: http://amp.pharm.mssm.edu/archs4

Genes (299):
AAK1, ABC14-864958H18.2, ABCA17P, ABCA9, AC024560.3, AC068657.2, ACOXL, ADAMTSL3, ADGRD2, ADNP, AKAP9, AKR1B15, AL022397.1, ANKRD12, ANKRD26, ANKRD36, ANKRD36B, ANKRD42, AP000347.2, AP000769.1, AP006285.1, AP006285.2, APC, ARHGEF38, ARID4A,
ARL17B, ASB18, ASB3, ASH1L, ASTN2, ATM, ATRX, BAZ2B, BCLAF3, BDP1P, BLTP1, BMS1P2, BOLA2P2, BPTF, BRWD1, C1orf167, C2orf81, C4orf36, CACNB4, CATSPER2, CBR4, CCDC125, CCDC90B, CEP95, CFAP69,
CIMIP5, CLN5, CNKSR3, CPLANE1, CREBBP, CROCCP3, CSNK1G1, CSPG4P12, CTC-281F24.3, CYP4F62P, CYSLTR1, DDHD1, DDX52, DEFB108B, DELEC1, DGKH, DMAC1P1, DST, DUSP16, DYNAP, ELMOD3, EMBP1, EPM2AIP1, ERP44, ERV3-1,
F2RL3, FAM106A, FAM184B, FAM185BP, FAM227A, FAM228B, FBXL20, FBXO48, FER1L5, FRK, FTO, GABPB2, GALR1, GARRE1, GDAP1L1, GLIPR1L2, GOLGA4, GOLGB1, GPR137C, GTF2IP7, GYG2P1, HCAR1, HELB, HYCC2, INTU,
IPO5P1, IZUMO1, JMY, KCNV1, KIAA0825, KIAA1328, KLHL28, KMT2A, KMT2C, KMT2E, KRR1P1, LDHAL6CP, LINC02210, LINC02898, LRIG2, LRP2BP, LRRC49, LYPD5, MBD5, MDM4, MDS2, MGA, MIPOL1, MORC4, MORN3,
MPV17L, MRPS17P1, MSL2, MTRF1, N4BP2L2, NAV3, NEMF, NPAP1, NPHP3, NPIPB9, NSD3, ODF2L, OLA1P3, OPHN1, ORC4, OTUD7B, PBOV1, PCDHB13, PCDHGA8, PCF11, PCMTD1, PCSK7, PJA2, PLA2G4C, PLA2G4D,
PLEKHH2, POLR2J3, PPP5D1P, PRKY, PRR19, PRSS27, PTBP2, PTPN4, QPCTL, RBM6, REV3L, RND3, RO60, RP11-109N23.5, RP11-124L9.2, RP11-153M7.3, RP11-169L17.3, RP11-188C12.2, RP11-252A24.2, RP11-266I3.1, RP11-307A17.2, RP11-337A23.5, RP11-34E5.4, RP11-386I23.1, RP11-451O13.1,
RP11-455G16.1, RP11-484D2.3, RP11-484L7.2, RP11-570L14.1, RP11-713H12.1, RP11-713H12.2, RP11-720N19.1, RP11-74M13.4, RP11-820K3.3, RP11-831F12.3, RP4-669P10.19, RP4-673D20.3, RP5-1000K24.2, RPL12P20, RPL36AP33, RPS10P2, RPS3AP53, RRN3P1, RSPRY1, RUFY2, SBF2, SBNO1, SCAPER, SCRN3, SFT2D2,
SFXN2, SHOC1, SHPRH, SIDT1, SIGLEC11, SIM2, SLC25A16, SLC25A45, SLC30A2, SLC35D4, SLC39A9, SLC71A3P, SLFN12L, SLU7, SLX4IP, SMG1, SMG1P2, SMG1P5, SOCS5P4, SOX11, SOX4, SPATA21, SPIRE2, STAG3L5P, TAS2R30,
TCAF2, TCF4, TLK1, TMEM105, TMF1, TPCN2, TPM3P9, TPTE2P2, TRIP11, TRPV1, TSC22D2, TTC3, TUBBP1, TUT4, TVP23C, TYW5, UBE2Q2P2, UBR1, USHBP1, USP34, UVSSA, VPS13B, VPS13C, WDPCP, WDR5B,
WTIP, XKR9, XPNPEP3, ZBTB37, ZBTB8B, ZC3H6, ZDHHC17, ZNF141, ZNF19, ZNF221, ZNF274, ZNF280D, ZNF347, ZNF37A, ZNF432, ZNF442, ZNF445, ZNF451, ZNF460, ZNF462, ZNF471, ZNF506, ZNF525, ZNF544, ZNF562,
ZNF577, ZNF583, ZNF587B, ZNF607, ZNF615, ZNF626, ZNF649, ZNF652, ZNF665, ZNF674, ZNF708, ZNF713, ZNF716, ZNF737, ZNF773, ZNF774, ZNF780B, ZNF8, ZNF808, ZNF814, ZNF829, ZNF844, ZNF891, ZNF91
